negative regulation of lipid transporter activity (GO:0110114)
Homo sapiens, miEAA, GO Annotations mature

microRNAs (2):
hsa-miR-30c-5p, hsa-miR-34a-5p
